PSMF1 (Homo sapiens): relations recorded in curated interaction databases

PSMF1 interacts with ADAMTS1 (BioGRID) [PMID 33961781]; ALOX5 (IntAct/BioGRID) [PMID 28514442, 33961781]; ARIH1 (BioGRID) [PMID 27565346]; BEND7 (IntAct/BioGRID/HPRD) [PMID 16189514, 19060904]; CBX1 (BioGRID) [PMID 35271311]; CCDC85B (BioGRID/HPRD) [PMID 16189514]; CCNF (BioGRID) [PMID 36114006]; CD2BP2 (IntAct/BioGRID/HPRD) [PMID 16000308]; CRX (IntAct/BioGRID) [PMID 27107012]; CTBP1 (BioGRID) [PMID 36688959]; CTBP2 (BioGRID/HPRD) [PMID 16189514]; CUL1 (IntAct/BioGRID) [PMID 21145461]; CYP1A1 (IntAct/BioGRID) [PMID 26186194, 28514442, 33961781]; DDHD1 (BioGRID) [PMID 33961781]; DVL2 (IntAct/BioGRID) [PMID 27107012]; DVL3 (IntAct/BioGRID) [PMID 10688190, 19447967]; EGLN3 (BioGRID) [PMID 26972000]; EMG1 (HPRD) [PMID 16189514]; FBXO7 (IntAct/BioGRID) [PMID 18495667, 25416956, 25910212, 26496610, 27497298, 27503909 and 4 more]; FKBP1A (IntAct) [PMID 32814053]; GATA1 (IntAct/BioGRID) [PMID 27107012]; GNPDA1 (HPRD) [PMID 16189514]; H1-1 (IntAct/BioGRID) [PMID 26186194, 28514442, 33961781]; HNRNPL (BioGRID) [PMID 28611215]; HOOK2 (BioGRID/HPRD) [PMID 16189514].
PSMF1 interacts with HOXB8 (BioGRID) [PMID 33961781]; HSPA2 (IntAct) [PMID 32814053]; HSPA8 (BioGRID) [PMID 32687490]; IKZF3 (IntAct/BioGRID) [PMID 27107012]; KHDRBS2 (IntAct/BioGRID) [PMID 27107012]; KHDRBS3 (IntAct/BioGRID) [PMID 10688190, 16189514, 19447967]; LDOC1 (IntAct/BioGRID) [PMID 19060904, 31515488]; LNX1 (IntAct/BioGRID) [PMID 32296183]; LNX2 (IntAct/BioGRID) [PMID 27107012]; LRRK2 (IntAct) [PMID 31046837]; MAGEA11 (BioGRID/HPRD) [PMID 16189514]; MAGED1 (IntAct/BioGRID) [PMID 27107012]; MIEF2 (BioGRID/HPRD) [PMID 16189514]; MRPS11 (IntAct/BioGRID) [PMID 28514442]; NHERF1 (BioGRID) [PMID 33961781]; NHERF2 (BioGRID) [PMID 33961781]; NTNG1 (BioGRID) [PMID 33961781]; NUDT21 (BioGRID/HPRD) [PMID 16189514]; OTUB1 (IntAct) [PMID 26752685]; PAK5 (IntAct/BioGRID) [PMID 19060904, 31515488]; PDLIM7 (BioGRID) [PMID 16189514]; PLEKHA4 (BioGRID) [PMID 31091453]; PRKN (BioGRID) [PMID 35256949]; PSMA1 (IntAct/BioGRID) [PMID 26186194, 28514442, 33961781]; PSMA2 (BioGRID) [PMID 19193609, 33961781, 35271311].
PSMF1 interacts with PSMA4 (BioGRID) [PMID 33961781, 35271311]; PSMA5 (BioGRID) [PMID 33961781, 35271311]; PSMA6 (BioGRID) [PMID 35271311]; PSMA7 (BioGRID) [PMID 21988832, 33961781, 35271311]; PSMB1 (IntAct/BioGRID) [PMID 28514442, 33961781, 35271311]; PSMB2 (IntAct/BioGRID) [PMID 28514442, 33961781]; PSMB3 (IntAct/BioGRID) [PMID 28514442, 33961781]; PSMB4 (IntAct/BioGRID) [PMID 26186194, 28514442, 33961781]; PSMB7 (IntAct/BioGRID) [PMID 26186194, 28514442, 33961781]; PSMB9 (IntAct/BioGRID) [PMID 26186194, 28514442, 33961781]; PSMC1 (BioGRID) [PMID 35271311]; PSMC3 (BioGRID) [PMID 35271311]; PSMC4 (BioGRID) [PMID 35271311]; PSMD1 (BioGRID) [PMID 35271311]; PSMD3 (BioGRID) [PMID 35271311]; PSMD4 (BioGRID) [PMID 35271311]; PSMD6 (BioGRID) [PMID 35271311]; PSMG1 (BioGRID) [PMID 35271311]; PSMG2 (IntAct/BioGRID) [PMID 26186194, 28514442, 33961781]; PSMG3 (BioGRID) [PMID 35271311]; QKI (IntAct/BioGRID/HPRD) [PMID 16713569]; RAB33A (IntAct/BioGRID) [PMID 32296183]; RALYL (IntAct/BioGRID) [PMID 10688190, 19447967]; RBFOX1 (IntAct/BioGRID/HPRD) [PMID 16713569]; RBFOX2 (IntAct/BioGRID) [PMID 19060904, 27107012].
PSMF1 interacts with RBKS (BioGRID) [PMID 35831314]; RBMX (BioGRID/HPRD) [PMID 16189514]; RBPMS (IntAct/BioGRID) [PMID 27107012]; RHOXF2 (IntAct/BioGRID/HPRD) [PMID 10688190, 16189514, 19447967]; RIGI (BioGRID) [PMID 32513696]; RNF126 (BioGRID/HPRD) [PMID 16189514]; SEC16A (BioGRID) [PMID 31114588]; SEM1 (IntAct/BioGRID) [PMID 24811749]; SHPK (BioGRID) [PMID 33961781]; SKP1 (IntAct/BioGRID) [PMID 27705803, 33961781]; SNRNP27 (IntAct/BioGRID) [PMID 28514442]; SPMIP6 (IntAct/BioGRID) [PMID 26186194, 28514442]; TAF1 (BIND) [PMID 12808131]; TBK1 (BioGRID) [PMID 31114588]; TENT5B (IntAct/BioGRID) [PMID 32296183]; TLE5 (IntAct/BioGRID) [PMID 27107012]; TRAF2 (BioGRID/HPRD) [PMID 16189514]; TRIM67 (BioGRID) [PMID 36215168]; TRIM73 (BioGRID) [PMID 32296183]; TRIM74 (IntAct) [PMID 32296183]; UBE2A (BioGRID) [PMID 28031328]; UBQLN2 (BioGRID) [PMID 33277362]; UCHL5 (BioGRID) [PMID 35271311]; VCP (BioGRID) [PMID 29540532]; WWP2 (IntAct/BioGRID) [PMID 27107012].
PSMF1 interacts with ZRANB1 (BioGRID) [PMID 35944360].